# STX11

Organism: Homo sapiens
Source: Enrichr library BioPlex 2017
Set type: proteins that physically interact with the named protein or belong to its complex
Resource: http://bioplex.hms.harvard.edu/

Genes (44):
- CDR2 (cerebellar degeneration related protein 2)
- EXOC4 (exocyst complex component 4)
- SCNN1D (sodium channel epithelial 1 subunit delta)
- PCYT1A (phosphate cytidylyltransferase 1A, choline)
- STXBP2 (syntaxin binding protein 2)
- ANKHD1-EIF4EBP3 (ANKHD1-EIF4EBP3 readthrough)
- ZWINT (ZW10 interacting kinetochore protein)
- PTPRS (protein tyrosine phosphatase receptor type S)
- RCBTB2 (RCC1 and BTB domain containing protein 2)
- ANKHD1 (ankyrin repeat and KH domain containing 1)
- EXOC6 (exocyst complex component 6)
- VTI1B (vesicle transport through interaction with t-SNAREs 1B)
- VAMP4 (vesicle associated membrane protein 4)
- BRK1 (BRICK1 subunit of SCAR/WAVE actin nucleating complex)
- LRRC1 (leucine rich repeat containing 1)
- STX6 (syntaxin 6)
- CCHCR1 (coiled-coil alpha-helical rod protein 1)
- PDZRN3 (PDZ domain containing ring finger 3)
- VAMP8 (vesicle associated membrane protein 8)
- GOSR1 (golgi SNAP receptor complex member 1)
- EXOC5 (exocyst complex component 5)
- STX8 (syntaxin 8)
- UBR5 (ubiquitin protein ligase E3 component n-recognin 5)
- ITPRID2 (ITPR interacting domain containing 2)
- NDE1 (nudE neurodevelopment protein 1)
- PPFIA1 (PPFI scaffold protein A1)
- VAMP2 (vesicle associated membrane protein 2)
- EXOC7 (exocyst complex component 7)
- TBK1 (TANK binding kinase 1)
- SNAP23 (synaptosome associated protein 23)
- FKBP15 (FKBP prolyl isomerase family member 15)
- YKT6 (YKT6 vesicular SNARE protein)
- STX10 (syntaxin 10)
- REPS1 (RALBP1 associated Eps domain containing 1)
- ANKRD17 (ankyrin repeat domain 17)
- STXBP1 (syntaxin binding protein 1)
- HSBP1 (heat shock factor binding protein 1)
- KIF7 (kinesin family member 7)
- BORCS5 (BLOC-1 related complex subunit 5)
- DISC1 (DISC1 scaffold protein)
- STXBP5 (syntaxin binding protein 5)
- UBR4 (ubiquitin protein ligase E3 component n-recognin 4)
- VAMP3 (vesicle associated membrane protein 3)
- SIKE1 (suppressor of IKBKE 1)
